Disease: hypermethioninemia with deficiency of S-adenosylhomocysteine hydrolase
Species: Mus musculus
Database: Alliance of Genome Resources disease annotations
Description: A hypermethioninemia characterized by autosomal recessive inheritance of psychomotor delay, severe myopathy, hypermethioninaemia and elevated serum creatine kinase levels that has material basis in compound heterozygous mutation in the AHCY gene on chromosome 20q11.
Identifier: DOID:0111039
Synonyms: AHCY-RELATED DISORDER; hypermethioninemia due to S-adenosylhomocysteine hydrolase deficiency; hypermethioninemia with S-adenosylhomocysteine hydrolase deficiency; psychomotor retardation due to S-adenosylhomocysteine hydrolase deficiency
Parent terms: is a hypermethioninemia
Evidence codes: IEA electronic annotation

Associated genes (2):
- Ahcy (S-adenosylhomocysteine hydrolase): implicated via orthology, IEA based on AHCY (Hsa)
- Ahcyl (adenosylhomocysteinase like): implicated via orthology, IEA based on AHCY (Hsa)
